ureteral disease
Homo sapiens, Harmonizome dataset DISEASES Text-mining Gene-Disease Association Evidence Scores

A urinary system disease that is located_in the ureter. (Human Disease Ontology, DOID_1426)

Set type: disease
Association: gene-disease associations from automated text-mining of biomedical literature
Measurement: association by text-mining

Genes (364):
STING1, TGFB1, FN1, SMAD2, SMAD3, AQP2, UPK3A, CCN2, SMAD7, EDA, ROBO2, REN, PAX2, BMP7, UPK1B, CDH1, SCIN, ACE, CCL2, MEOX2, AQP3, S100A4, UPK1A, MPV17L, AGTR2,
SPP1, SERPINE1, SAMD7, UPK2, PMS2P1, SMURF2, PCNA, TIMP1, AGTR1, UBTD2, CHRM3, MMP2, SLC12A3, DNTT, TINAG, PLEKHF1, CNPY3, FGFRL1, ILK, PALM, CRP, HMOX1, DNAH8, RPS26P6, NPPC,
ZCCHC14, KL, B2M, FERMT2, TBXAS1, MMP9, ICAM1, CASP3, LCN2, GAL3ST1, NOS3, MRC2, WNT11, CPA6, NPR3, STAT3, AGT, FBXW11, SELL, KNG1, FBXL20, BAX, TNF, HSPA4, PTGS2,
IP6K1, SOD2, BDKRB1, DCN, ALB, EMX2, SERPINH1, PHB1, SGK1, FUT8, NIBAN1, FGF7, LEF1, TGFBR1, LPAR4, RANBP17, NPPA, THBS1, PTGER1, TIMP2, HPGD, DECR1, IP6K2, MUC20, TRPS1,
CXCR1, HPSE2, JUN, CCL7, TLR4, THY1, CCR2, AKT1, IL18, SLC22A8, TNXB, ADRA1A, SMAD4, TIMP3, TNXA, AZIN1, NSD1, PPARG, EYA1, GLMN, FGFR2, SLC9A1, CCR1, AGTRAP, PLG,
SEC23A, CAT, PDGFD, PTPRS, CLU, EPHB3, NOX4, NPTXR, WNT8B, ADM, KLF5, CXCL8, JAG1, LAX1, IGF1, SLC71A1, SPRY1, UCN, NLRP3, ST7, PDGFC, HBEGF, GAPDH, AQP1, CDC5L,
USF2, LHX1, RGCC, SLC12A1, NFE2, SALL2, EIF2AK3, WTIP, APLNR, ARHGEF12, MET, KLHL27, GJA4, PTGER2, CTDSP2, F3, AKAP5, ACVR1C, BGN, CARD17P, LRIG2, CD44, SLC26A4, SUCLG2, EDN1,
PDGFB, NDUFA9, DACT3, FOXL1, KCP, RPS26, WNT9B, CASK, ATP6AP2, MAP2K3, GJB6, MIR21, FZD3, PTGER3, SKP2, GNRH1, FGF10, CEBPB, ADAM19, CDK2AP1, UNK, ROCK1P1, FOXC1, F13A1, COL1A2,
CST3, CD68, PEX6, AVP, CXCL16, XCR1, STK10, FAM131C, CSF1R, SLC5A4, ACKR5, ROCK1, UNC93B1, BMP6, SIGIRR, VASH1, SH2B1, BST1, TNFSF12, MME, PRKN, CABIN1, MYOF, CILK1, IL17RA,
CHRD, CDKN1B, SIRT1, GJA1, RAMP3, FBLN2, SMURF1, SYVN1, JAM3, CMA1, GDNF, MN1, PTPRF, ADORA2A, PIDD1, GLI3, LUM, P2RY6, MRC1, NOTCH1, CLEC10A, ACTB, IL6, BMP4, OGFR,
PPAN, CCL13, CRNN, EPHA4, ADRA1B, IL10, GFRA1, CELSR3, WNT7B, PDGFRB, EPHA7, CYS1, KAT8, EFNB2, APBB1, APRT, ADRA1D, AGXT, RRM1, PAX8, HLA-G, TRIM37, GATA3, G6PC1, TRPV1,
RET, TST, UMOD, MYO18A, LCK, ARX, MEA1, TLX3, GREM1, HMBS, SGCE, SALL1, POLK, HES2, SIX2, TFCP2, CYP26A1, CFL1, EN1, TOP1, CHD1L, CLEC3B, SIX5, RAPGEF1, PTHLH,
FLNB, TREX1, ASPN, ID4, APOL1, SCNN1G, FOXC2, NR3C1, ACAN, NFIA, ELAVL3, TLR6, CD79A, CPN1, GNB3, IFNGR1, SLC3A1, ACHE, PTH, WEE1, CASP6, FRZB, MAP1LC3B, EP300, NCOA2,
RBFOX1, VCAM1, PDXP, MAPK8, S100G, PTGFR, FGFR1, OSMR, HDAC9, LGMN, ACTG1, GJD2, CXCL1, CCR7, AP3B1, GLO1, FGF8, FST, P2RX4, HAVCR1, ANOS1, SERPINB8, DVL2, P2RX7, SGCA,
LPAR2, RAMP2, CCL21, TCF12, DES, IL4R, ZBTB48, TG, KEAP1, PPL, DCXR, CLCA4, RAMP1, SLC22A6
